Organism: Mus musculus
Source: Mouse Genome Informatics, Mammalian Phenotype annotations of single-gene genotypes

Genes whose perturbation gives this phenotype (2):
- Slc26a4 (solute carrier family 26, member 4): Slc26a4<tm1Egr>/Slc26a4<tm1Egr> PMID:15320950
- Slc4a7 (solute carrier family 4, sodium bicarbonate cotransporter, member 7): Slc4a7<tm1Krtz>/Slc4a7<tm1Krtz> PMID:16181686

Phenotype: type II spiral ligament fibrocyte degeneration
degeneration or loss of type II spiral ligament fibrocytes found in the suprastrial zone and the central area of the spiral ligament beneath the spiral prominence
Identifier: MP:0004488
Parent terms: is a abnormal type II spiral ligament fibrocytes
